Organism: Homo sapiens
Source: miEAA, GO Annotations indirect mature

microRNAs (101):
- hsa-miR-100-5p
- hsa-miR-103a-2-5p
- hsa-miR-10a-5p
- hsa-miR-122-5p
- hsa-miR-1281
- hsa-miR-133a-3p
- hsa-miR-181a-5p
- hsa-miR-181b-5p
- hsa-miR-181c-5p
- hsa-miR-181d-5p
- hsa-miR-1827
- hsa-miR-186-5p
- hsa-miR-197-3p
- hsa-miR-21-5p
- hsa-miR-24-3p
- hsa-miR-25-3p
- hsa-miR-27b-5p
- hsa-miR-29b-2-5p
- hsa-miR-30a-5p
- hsa-miR-30b-5p
- hsa-miR-30c-5p
- hsa-miR-30d-5p
- hsa-miR-30e-5p
- hsa-miR-3133
- hsa-miR-3155a
- hsa-miR-3155b
- hsa-miR-3160-5p
- hsa-miR-3187-3p
- hsa-miR-32-5p
- hsa-miR-363-3p
- hsa-miR-3664-3p
- hsa-miR-367-3p
- hsa-miR-3929
- hsa-miR-411-5p
- hsa-miR-425-3p
- hsa-miR-4281
- hsa-miR-4325
- hsa-miR-4433a-3p
- hsa-miR-4435
- hsa-miR-4478
- hsa-miR-4524a-3p
- hsa-miR-4524b-3p
- hsa-miR-4534
- hsa-miR-4540
- hsa-miR-4649-3p
- hsa-miR-4653-3p
- hsa-miR-4695-5p
- hsa-miR-4699-3p
- hsa-miR-4701-5p
- hsa-miR-4714-3p
- hsa-miR-4715-5p
- hsa-miR-4716-5p
- hsa-miR-4722-5p
- hsa-miR-4755-3p
- hsa-miR-4768-3p
- hsa-miR-4778-3p
- hsa-miR-4781-3p
- hsa-miR-484
- hsa-miR-485-5p
- hsa-miR-495-3p
- hsa-miR-507
- hsa-miR-5087
- hsa-miR-510-5p
- hsa-miR-512-5p
- hsa-miR-548s
- hsa-miR-555
- hsa-miR-557
- hsa-miR-5580-3p
- hsa-miR-561-3p
- hsa-miR-5688
- hsa-miR-5690
- hsa-miR-571
- hsa-miR-588
- hsa-miR-590-5p
- hsa-miR-6078
- hsa-miR-645
- hsa-miR-6514-5p
- hsa-miR-6515-3p
- hsa-miR-659-3p
- hsa-miR-665
- hsa-miR-6715a-3p
- hsa-miR-6771-5p
- hsa-miR-6795-3p
- hsa-miR-6808-5p
- hsa-miR-6811-3p
- hsa-miR-6815-3p
- hsa-miR-6823-5p
- hsa-miR-6826-3p
- hsa-miR-6832-5p
- hsa-miR-6861-5p
- hsa-miR-6875-3p
- hsa-miR-6884-5p
- hsa-miR-6893-5p
- hsa-miR-7160-5p
- hsa-miR-7703
- hsa-miR-7977
- hsa-miR-8064
- hsa-miR-8082
- hsa-miR-92a-3p
- hsa-miR-92b-3p
- hsa-miR-940

microRNA set: regulation of glutamate uptake involved in transmission of nerve impulse (GO:0051946)
